# Whsc1l1 (nuclear receptor binding SET domain protein 3)

Organism: Mus musculus
Source: RegNetwork

Targets (4):
- Foxp3 (forkhead box P3)
- Plod1 (procollagen-lysine, 2-oxoglutarate 5-dioxygenase 1)
- Plod2 (procollagen lysine, 2-oxoglutarate 5-dioxygenase 2)
- Plod3 (procollagen-lysine, 2-oxoglutarate 5-dioxygenase 3)
